negative regulation of MAPK cascade
Xenopus tropicalis, Gene Ontology annotations

Any process that stops, prevents, or reduces the frequency, rate or extent of signal transduction mediated by the MAPKKK cascade.

Identifier: GO:0043409
Synonyms: down regulation of MAPK cascade; down regulation of MAPKKK cascade; down-regulation of MAPK cascade; down-regulation of MAPKKK cascade; downregulation of MAPK cascade; downregulation of MAPKKK cascade
Parent terms: is a regulation of MAPK cascade; is a negative regulation of intracellular signal transduction
Regulates: negatively regulates MAPK cascade
Child terms with annotated genes: negative regulation of JNK cascade (4); negative regulation of ERK1 and ERK2 cascade (13); negative regulation of p38MAPK cascade (1)
Aspect: biological process
Evidence codes: IBA biological aspect of ancestor; IEA electronic annotation

Genes annotated directly (1):
- dusp1 (dual specificity phosphatase 1): acts upstream of or within, IEA

Genes annotated directly: involved in, IBA (15):
dusp13b dusp13b.3 dusp16 dusp26 dusp29 dusp3 dusp4 dusp5 dusp8 LOC100492691 pebp1 pebp1.2 pp2d1 ppef2 styxl2

Further genes annotated to more specific terms (16):
aida, dusp10, dusp10.2, dusp6, dusp7, dusp9, flcn, klhl31, ptpn1, ptpn2, spred3, spry1, spry2, spry3, spry4, tnip1
